High Hyperopia
Homo sapiens, Rat Genome Database disease ontology annotations

Identifier: DOID:9002594
Parent terms: is a Hereditary Eye Diseases; is a hyperopia
Child terms with annotated genes: Nanophthalmos 1 (1)
Evidence codes: IAGP association of genotype and phenotype

Genes annotated directly (5):
- DIAPH1 (diaphanous related formin 1): IAGP from ClinVar PMID:28492532
- ECHS1 (enoyl-CoA hydratase, short chain 1): IAGP from ClinVar PMID:25741868
- EHMT1 (euchromatic histone lysine methyltransferase 1): IAGP from ClinVar PMID:25741868
- KMT2E (lysine methyltransferase 2E (inactive)): IAGP from ClinVar PMID:25741868
- MFRP (membrane frizzled-related protein): IAGP PMID:26583794

Further genes annotated to more specific terms (1):
MYRF
